Transcription factor: TCF4 (transcription factor 4)
Organism: Homo sapiens
Source: UniBind robust binding sites (part 1 of 10)
Method: ChIP-seq peaks with a well-placed motif match, within 1000 bases of a transcription start site; from most of the collection's experiments

Genes with a site, most supported first (22923):
ZBTB18, AC022387.2, ACTA2, CD81, PLXNC1, MIR5700, LITAF, LINC02139, AC145207.7, MAPRE2, PKN1, NR2F6, MRPL34, FHL2, LINC01484, OGDH, CEP104, DFFB, ACOT7, CLIC4, ENSG00000230138, ITGB3BP, EFCAB7, PRMT6, S100A4,
TAGLN2, TNNT2, AL592146.1, ENSG00000229672, DNAJC1, ENSG00000166272, SLC25A45, ENSG00000255239, CAPRIN2, LINC00941, AC010198.1, POU6F1, RDH5, ERBB3, P2RX7, AC084018.1, LINC00327, AL139193.1, BDKRB2, ENSG00000258691, AC051619.4, MAP2K1, CLN6, ENSG00000260007, PKM,
ANTKMT, RAB26, CDIPT, CDIPTOSP, AC120114.2, GLG1, NUDT7, MFAP4, MYO18A, ENSG00000264031, VAT1, ENSG00000262879, RSAD1, RHBDF2, SEPTIN9, AC027601.4, PRELID3A, ZNF491, AC008543.5, BRME1, CC2D1A, ELL, ENSG00000279161, ZNF580, ENSG00000236008,
Y_RNA, AKAP19, INHA, OBSL1, RNPEPL1, ENSG00000233806, GGT7, ADNP, ADNP-AS1, MED15, KIAA1671, APOL2, CLASP2, TUSC2, PDCD10, SERPINI1, RUBCN, FYTTD1, ABLIM2, RNA5SP152, PLAC8, USP38, USP38-DT, LINC02236, NSG2,
LINC02980, TFEB, TJAP1, LFNG, ELMO1, CDK6, ENSG00000228393, REPIN1, KCNH2, AC007269.1, SLC45A4, PTP4A3, EEF1D, PLEC, SPINK4, ANKRD18B, AL513122.2, SETX, SARDH, LINC02846, FAM41C, AL645608.2, TNFRSF18, ENSG00000230415, NADK,
GNB1, TMEM52, PANK4, ENSG00000238164, ENSG00000227589, LRRC47, KCNAB2, NOL9, KLHL21, NPPA, ENSG00000275915, PRDM2, SLC25A34, ENSG00000237938, HSPB7, TMCO4, RNF186, ECE1, USP48, MDS2, LOC107984928, CNR2, SH3BGRL3, HMGN2, AC092265.1,
MTMR9LP, AIRIM, SF3A3, LINC02811, PLK3, UROD, HECTD3, TTC39A, TTC39A-AS1, ENSG00000237352, CRYZ, TYW3, USP33, LRRC8B, AL596214.1, LRRC8C, LRRC8C-DT, ENSG00000271949, LRRC8D, ENSG00000272931, GFI1, BCAR3, MIR760, AL049796.1, CLCC1,
UBL4B, SLC6A17-AS1, DENND2D, NUDT17, NBPF12, LOC124904411, RPL6P31, ANXA9, TDRKH, TDRKH-AS1, S100A2, DENND4B, ENSG00000289935, ATP8B2, CHRNB2, LOC107985206, KCNN3, KHDC4, ENSG00000289593, NTRK1, F11R, ENSG00000231424, ENSG00000251520, LAMC1, AL358473.1,
CSRP1, CSRP1-AS1, PTPN7, LGR6, PPFIA4, MYBPH, ENSG00000288925, ENSG00000237379, ENSG00000285417, MIA3, LOC105372984, WDR26, ENSG00000234476, AC092811.1, RN7SKP276, TTC13, ARV1, MAP3K21, LYST, SDCCAG8, CEP170, ENSG00000227953, LOC124902532, TAF3, PRPF18,
DCLRE1C, MIR1915, MAP3K8, ENSG00000289874, ZEB1, ZEB1-AS1, ENSG00000289412, RASGEF1A, LOC102724323, ARHGAP22, REEP3, VSIR, ADK, AP3M1, VDAC2, ZMIZ1-AS1, ZCCHC24, ANXA11, WAPL, WAPL-DT, PTEN, KLLN, MLDHR, FAS, IDE,
EXOC6, PIK3AP1, SLF2, AL138762.1, KAZALD1, KAZALD1-DT, FBXW4, AC010789.2, TRIM8, ENSG00000272933, PDCD11, ATP5MK, AL121929.3, NHLRC2, DCLRE1A, SFXN4, PTPRE, PWWP2B, AC136475.9, MIR210, MIR210HG, CDHR5, SCT, DEAF1, SLC25A22,
KRTAP5-5, LSP1, SLC67A1, ENSG00000255390, LINC02709, AMPD3, LOC124902629, ENSG00000289919, KCNJ11, LMO2, ABTB2, CAT, MAPK8IP1, DGKZ, PTPMT1, ZP1, CPSF7, SDHAF2, ENSG00000256591, FADS1, FADS2, PLAAT3, RCOR2, TRPT1, NUDT22,
PPP1R14B, PPP1R14B-AS1, TRMT112, CCDC88B, MIR7155, RASGRP2, EHD1, SYVN1, ENSG00000289883, MALAT1, ENSG00000290026, FOSL1, AP001107.3, RIN1, ZDHHC24, RBM4B, SPTBN2, TOP6BL, LRFN4, ALDH3B1, TESMIN, FADD, KRTAP5-11, INPPL1, FCHSD2,
RELT, LIPT2, LIPT2-AS1, GAB2, LOC101929174, TMEM123, ZC3H12C, RN7SL688P, HMBS, ENSG00000289391, PRDM10, ENSG00000291189, AC005865.2, PTPN6, PEX5, ENSG00000256552, ENSG00000214826, LOC374443, BORCS5, LOH12CR2, TM7SF3, KLHL42, MANSC4, AC009511.2, DDX11,
DDX11-AS1, ENSG00000270926, FGD4, RNU6-494P, YARS2, AC087588.3, CPNE8, TMEM117, SLC38A1, SLC48A1, VDR, CACNB3, LIMA1, GALNT6, SLC4A8, AC025259.1, KRT80, ENSG00000258120, TNS2-AS1, MAP3K12, CBX5, CD63, CD63-AS1, ENSG00000257390, LOC124902947,
ARHGAP9, MARS1, LINC03235, LOC101927608, BBS10, APAF1, SLC41A2, CORO1C, PPP1CC, SH2B3, HECTD4, SLC8B1, MAP1LC3B2, BICDL1, MLEC, LOC124903037, KDM2B, TMEM120B, TIALD, BCL7A, AC069503.1, MLXIP, CDK2AP1, ENSG00000280300, ENSG00000279071,
SCARB1, SLC15A4, ENSG00000279283, AC137590.1, PGAM5, IL17D, AL161772.1, TNFRSF19, ENSG00000289332, MTIF3, ENSG00000289827, LNX2, ENSG00000186184, N4BP2L1, PROSER1, NHLRC3, ENSG00000215483, ENSG00000229473, CHCHD2P11, ENSG00000226519, SUCLA2, NUDT15, MED4, FNDC3A, AL161421.1,
SETDB2, DLEU2, ENSG00000176124, ENSG00000233672, RNASEH2B, ENSG00000234267, UBAC2, UBAC2-AS1, CLYBL, TNFSF13B, COL4A2-AS1, MCF2L, ADPRHL1, CDC16, UPF3A, PIP4P1, PNP, TRAV5, ENSG00000259003, ENSG00000259054, CDH24, NRL, EMC9, CIDEB, LTB4R,
LOC105370460, LRR1, RPS29, MGAT2, ENSG00000289531, ESR2, EXD2, PSEN1, MIR4505, VASH1, ENSG00000258569, AC007686.4, MIR1260A, POMT2, GSTZ1, CALM1, GPR68, AL356017.1, AL137779.1, ADSS1, PLD4, BRF1, PACS2, IGHV4-59, IGHV3-72,
IGHV4-80, MTMR10, SUMO2P15, C15orf62, ENSG00000251161, ENSG00000262560, SPG11, SECISBP2L, TCF12, AAGAB, IQCH, PPCDC, MAN2C1, ENSG00000260274, CSPG4P13, LOC646938, IL16, BTBD1, MIR4515, ENSG00000176700, ENSG00000291159, PDE8A, MRPS11, MRPL46, ISG20,
POLG, POLG-DT, HDDC3, UNC45A, ENSG00000258665, ENSG00000258754, TM2D3, ENSG00000226942, MRPL28, PIGQ, NHLRC4, WDR90, CIAO3, BAIAP3, JPT2, MAPK8IP3, NOXO1, NHERF2, ATP6V0C, ENSG00000259784, ENSG00000289281, BICDL2, NAA60, ENSG00000263212, TFAP4,
CDIP1, MGRN1, CARHSP1, CARHSP1-DT, USP7, USP7-AS1, SOCS1, GSPT1, PRKCB, LOC100421173, IL21R, HIRIP3, INO80E, ALDOA, AC093512.1, ENSG00000260678, PRSS53, Metazoa_SRP, AKTIP, ADGRG5, KIFC3, LOC388282, USB1, ZNF319, BEAN1-AS1,
TRADD, FBXL8, MIR6773, RNU6-1262P, PDF, ENSG00000279123, PHLPP2, PMFBP1, FA2H, AC099524.1, ENSG00000289733, GSE1, GINS2, ENSG00000279907, AC092723.5, MAP1LC3B, ENSG00000260498, IL17C, RNF166, CTU2, PIEZO1-AS1, LOC101927793, DEF8, AFG3L1P, RILP,
AC090617.1, TRPV3, SPNS3, CHRNE, KIF1C, INCA1, ENSG00000288748, ENSG00000288929, CHD3, PIK3R5, PIK3R5-DT, GAS7, AC020558.2, SPECC1, SPECC1-DT, MAP2K3, TLCD1, AC104564.4, MIR4724, AC079336.4, ENSG00000279781, MYO1D-DT, CCL4L2, PIGW, MYO19,
SYNRG, AC243585.2, ENSG00000266101, KRTAP1-5, KRTAP4-2, KRT42P, STAT5A, STAT5B, NAGLU, ENSG00000266929, AC100793.2, PTGES3L-AARSD1, RUNDC1, PTGES3L, ACBD4, ENSG00000233483, ENSG00000267278, ARHGAP27, ENSG00000289729, AC091180.3, DGKE, TRIM25, AC015912.3, CUEDC1, AC015813.1,
MED13, ENSG00000289293, ACE, LRRC37A3, RGS9, ARSG, SSTR2, ENSG00000264860, TTYH2, MGC16275, RNA5SP448, AC064805.1, NHERF1, ENSG00000266036, MIR3615, HID1, AC087289.5, MRPL38, ENSG00000267426, MGAT5B, LOC112268198, LINC01993, CYTH1, ENSG00000262772, SLC38A10,
TMEM105, ACTG1, ENSG00000289182, FAAP100, NPLOC4, MCRIP1, P4HB, ARHGDIA, SLC16A3, CYBC1, QTGAL, METRNL, LOC100533852, ENSG00000289550, AC011731.1, RNF138, ENSG00000265008, LOXHD1, DYM-AS1, TXNL1, WDR7, NARS1, TNFRSF11A, PHLPP1, ZNF407,
ZNF407-AS1, ARHGAP45, CIRBP, FAM174C, AC027307.3, PCSK4, ADAMTSL5, MIR1227, PLEKHJ1, MIR6789, MFSD12, AC005786.2, AC011498.6, VAV1, PCP2, ENSG00000267986, ENSG00000266950, EIF3G, ICAM4, KEAP1, ATG4D, KRI1, RAB3D, ZNF20, PRDX2,
THSD8, AC011446.3, AC011509.3, NDUFB7, WIZ, HSH2D, TMEM38A, F2RL3, CIST1, PDE4C, GDF15, ZNF101, ENSG00000269811, ENSG00000279971, MAG, PPP1R14A, SPINT2, RINL, CCER2, NUMBL, TGFB1, TMEM91, RABAC1, MIR4531, ERCC1,
PPM1N, DMPK, MIR3190, MIR3191, BBC3, C5AR2, LIG1, ZSWIM9, SULT2B1, CA11, MIR150, ENSG00000289950, SIGLECL1, ENSG00000249189, LILRA5, PPP6R1, ENSG00000252211, ENSG00000243491, ODC1, ENSG00000257135, ATAD2B, UBXN2A, ITSN2, EFR3B, DNMT3A,
OST4, KHK, NRBP1, YPEL5, RASGRP3, AC010883.3, TTC7A, MCFD2, FOXN2, LOC105374593, SPTBN1, AC012368.1, LINC02576, PLEK, LINC01890, AC016700.3, PCYOX1, AC022201.2, NAGK, AC007881.3, RTKN, VAMP8, EIF2AK3, ENSG00000287362, CNNM3,
ENSG00000289135, ANKRD36, TBC1D8, TBC1D8-AS1, RNF149, MIR5696, TMEM87B, AC093675.1, ENSG00000234174, RNA5SP103, MED15P5, CXCR4, MARCHF7, AC009961.1, GCA, GALNT3, AC009495.3, NFE2L2, AC005540.1, STK17B, HSPD1, MOB4, ENSG00000290905, CFLAR, RUFY4,
DNAJB2, SCYGR1, ITM2C, GIGYF2, RAMP1, ANKMY1, DUSP28, LOC105373973, ING5, TRIB3, SRXN1, NOP56, MIR1292, UBOX5-AS1, SIGLEC1, RASSF2, NAA20, ZNF337, HM13-AS1, ENSG00000289875, NOL4L, C20orf203, COMMD7, ENSG00000285382, ZNF341,
LOC124904890, AHCY, PIGU, AL035420.1, RBL1, AL136172.1, SRC, TGM2, ZHX3, OCSTAMP, AL357558.1, AL035106.1, PARD6B, BCAS4, ZFP64, RBM38, ENSG00000218018, ENSG00000124097, ZBP1, ENSG00000215440, LAMA5, CABLES2, SLCO4A1, AL357033.1, ENSG00000277496,
NTSR1, PTK6, ARFRP1, ZGPAT, C20orf204, TCEA2, CFAP298, CFAP298-TCP10L, IFNAR2, IFNAR2-IL10RB, DNAJC28, CBR3-AS1, DOP1B, CLDN14-AS1, ENSG00000289221, VPS26C, AP001412.1, PSMG1, UMODL1, UMODL1-AS1, NDUFV3, HSF2BP, RRP1B, PDXK, TRPM2,
ITGB2, IL17RA, TMEM121B, LINC01664, AC016026.2, MIR648, TUBA8, DGCR2, AC004471.1, COMT, AC006547.2, KLHL22, CRKL, ENSG00000206145, ENSG00000290799, LRRC74B, YDJC, YPEL1, ENSG00000289564, PPM1F, ENSG00000224086, ENSG00000227710, IGLV6-57, IGLV11-55, IGLV1-47,
IGLV1-44, IGLV1-41, IGLV1-40, AC244250.1, IGLJ5, ENSG00000227755, IGLL1, AP000345.2, ZNF70, DERL3, GGT5, ADORA2A, ENSG00000284233, CRYBB1, CHEK2, HSCB, MTMR3, TBC1D10A, PES1, TCN2, LIMK2, PISD, NCF4, RAC2, ENSG00000272694,
AL021707.8, AL031590.1, ENSG00000272834, MRTFA, TEF, CYB5R3, TSPO, KIAA0930, AL008718.2, LOC124905134, ENSG00000230634, MOV10L1, TRABD, ENSG00000251322, BHLHE40, ENSG00000227110, OGG1, CRELD1, TATDN2, ENSG00000289763, IQSEC1, SLC6A6, ANKRD28, AC090953.2, C11orf98P3,
TGFBR2, ULK4, TRAK1, TCAIM, AC104187.1, LIMD1, NBEAL2, PTPN23, PTPN23-DT, SMARCC1, FBXW12, DALRD3, NDUFAF3, USP19, DAG1, PCBP4, TLR9, PRKCD, APPL1, HESX1, ATXN7, SCAANT1, MIR1284, CCDC137P2, AC105265.4,
ENSG00000232830, LINC01215, RETNLB, USF3, IGSF11, POPDC2, LRRC58, BTNL12P, PARP9, DTX3L, SEMA5B, PDIA5, PLXNA1, TPRA1, ENSG00000206417, TMCC1, LINC02014, PCCB, TIPARP, LINC00886, SKIL, ZMAT3, MCCC1, ECE2, LINC02028,
ENSG00000225742, ATP13A3, ENSG00000233058, XXYLT1-AS2, RN7SL36P, TNK2, ZDHHC1P1, AC092933.2, PIGX, CEP19, MELTF-AS1, ENSG00000226435, ENSG00000291192, FGFRL1, ENSG00000215367, NELFA, SH3BP2, MSANTD1, EVC2, ENSG00000290015, SH3TC1, ACOX3, NACAP5, PI4K2B, ARAP2,
ARAP2-AS1, ATP8A1, STAP1, ENSG00000162840, ENSG00000289942, PPBPP2, BTC, G3BP2, FAM47E, SEC31A, HPSE, SLC39A8, CYP2U1, CYP2U1-AS1, AC133530.1, LARP1B, JADE1, ELF2, ENSG00000145391, AC112236.2, TMEM184C, ENSG00000251298, ACSL1, ENSG00000286256, UFSP2,
CFAP96, ENSG00000250645, EXOC3, ENSG00000221990, LOC124900931, CLPTM1L, ENSG00000286388, ANKRD33B, NADK2, PAIP1, TNPO1, IQGAP2, AGGF1, HOMER1, MSH3, DHFR, RFESD, RHOBTB3, DTWD2, TNFAIP8, HSD17B4, LINC02863, IRF1, AFF4, AFF4-DT,
DCANP1, MZB1, PURA, PCDH12, HMHB1, ARSI, PWWP2A, ERGIC1, CPEB4, CLTB, MXD3, DBN1, ENSG00000279821, DOK3, CCDC86P2, CANX, HMGB3P22, MAPK9-DT, MGAT1, ENSG00000280161, ZFP62, AC008443.9, TRIM52, ENSG00000248275, GMDS,
GMDS-DT, WRNIP1, SERPINB1, ENSG00000232999, ENSG00000232654, RIPK1, ENSG00000272277, PSMG4, ENSG00000230570, TMEM14B, TMEM14B-DT, ENSG00000272162, DTNBP1, KDM1B, HCG20, ZBTB12, PSMB8, DAXX, DEF6, FKBP5, CLPS, LHFPL5, TREML2, TBCC, CNPY3,
ENSG00000287825, VEGFA, MYMX, SLC29A1, RUNX2, ENSG00000271857, CD2AP, ENSG00000270761, ZNF451, SMAP1, EEF1A1, ENSG00000229862, ENSG00000284999, PRDM1, MCM9, AL137009.1, TBPL1, LOC128092253, ZBTB2, AL391863.2, SYNJ2, EZR, LOC124901449, WTAP, MPC1,
RNASET2, INTS1, MAFK, TMEM184A, LOC107986760, RPA3, ENSG00000225264, DPY19L2P3, TRGV7, ZMIZ2, AC004870.4, BNIP3P11, LINC03006, ENSG00000272693, NSUN5, ABHD11, GTF2I, HSPB1, ZP3, ENSG00000186704, AKAP9, BRI3, BAIAP2L1, SERPINE1, FIS1,
DUS4L, COG5, DUS4L-BCAP29, RN7SL306P, PARP12, ZNF767P, ENSG00000188707, LINC00996, PRKAG2, RBM33, LMBR1, NCAPG2, DYNC2I1, ASAH1, ENSG00000245281, R3HCC1, PTK2B, ERLIN2, LOC102723701, FGFR1, IKBKB-DT, THAP1, ENSG00000286837, RPS20, SNORD54,
ENSG00000253603, UBXN2B, AC068389.1, SGK3, TRAM1, LACTB2-AS1, LOC105375924, E2F5, AC011773.1, ENSG00000260493, PARAIL, OSGIN2, INTS8, AC068189.1, ENSG00000253666, SNX31, ENSG00000202360, AZIN1, ENSG00000289653, EBAG9, EBAG9UORF, ZFAT-AS1, ENSG00000276140, ENSG00000277732, TRAPPC9,
ENSG00000254197, GPR20, THEM6, LNCOC1, AC108002.1, MINCR, ZNF696, ENSG00000272172, MAFA, GSDMD, MROH6, GFUS, PARP10, AC109322.1, MIR6847, SLC52A2, CATSPERQ, ENSG00000271698, COMMD5, PSIP1, CAAP1, NFX1, IL11RA, ENSG00000288571, LOC105376060,
AL512625.2, ENSG00000184523, PSAT1, SPIN1, LOC124902204, NINJ1, FBP1, ZNF367, TBC1D2, CT70, TMEM245, LRRC37A5P, DNAJC25, DNAJC25-GNG10, SNX30, SNX30-DT, TRAF1, GSN, STRBP, ARPC5L, ENSG00000289285, SCAI, RABEPK, RALGPS1, NIBAN2,
STXBP1, SH2D3C, FPGS, ENSG00000204055, IER5L, UBE2V1P4, GPRACR, ENSG00000226987, PRRC2B, RALGDS, SURF1, SURF2, ADAMTSL2, LOC101928384, GPSM1, ENSG00000273066, ENSG00000272679, ENSG00000148362, CLIC3, LINC02908, ABCA2, FUT7, EXD3, NOXA1, XK,
SLC9A7, CHCHD2P1, MOSPD1, MTMR1, ARHGAP4, FAM3A, ISG15, AL645608.1, AL645608.8, RNF223, LINC01342, MIR429, AL390719.2, MIR6727, ENSG00000274481, ENSG00000268575, FAAP20, PLCH2, TNFRSF14, PRXL2B, ENSG00000289610, WRAP73, TP73, ICMT, ICMT-DT,
ESPN, PLEKHG5, TAS1R1, PIK3CD, UBIAD1, MAD2L2, MTHFR, CLCN6, MIR4632, TMEM51, TMEM51-AS1, FAM131C, ENSG00000291077, RNU1-2, MFAP2, IFFO2, SH2D5, AL663074.1, C1QA, MIR6127, ENSG00000289692, PITHD1, ELOA-AS1, FUCA1, ENSG00000285823,
MAN1C1, SFN, ENSG00000214973, SYTL1, YTHDF2, ENSG00000289291, AL009181.1, EPB41, ADGRB2, IQCC, ENSG00000224066, DCDC2B, AC114489.1, AL513327.1, MIR3605, COL8A2, THRAP3, ZC3H12A, LITATS1, MIR6732, BMP8A, BMP8B, LOC101929536, LOC130932201, MYCL,
SLFNL1-AS1, ENSG00000204060, CCDC30, AC099795.1, CCDC24, LOC107984948, DMAP1, AKR1A1, KLHL27, ATPAF1, LINC00853, ENSG00000225506, TMEM59, ACOT11, TTC22, ENSG00000231095, PGM1, AL513493.1, MIER1, ENSG00000238139, AL035706.1, EVI5, RN7SL692P, GCLM, SLC44A3-AS1,
AGL, SLC35A3, AC118553.1, ENSG00000283761, CYB561D1, LAMTOR5, CHI3L2, CIMAP3, INKA2, HIPK1, SLC22A15, MAN1A2, WARS2, WARS2-AS1, NOTCH2P1, GNRHR2, LOC124904613, GPHRB, ADAMTSL4, MIR4257, ENSG00000203804, RN7SL473P, GOLPH3L, ARNT, CGN,
LCE3A, ENSG00000231827, MIR5698, PSMD8P1, AL162591.2, ADAR, PBXIP1, THBS3, ENTREP3, RUSC1, RUSC1-AS1, GON4L, SYT11, RIT1, ARHGEF2, ARHGEF2-AS1, LMNA, TSACC, MEF2D, BCAN-AS2, PRCC, CD1C, OR10J8P, LY9, TSTD1,
ENSG00000270149, KLHDC9, PFDN2, NDUFS2, MIR5187, RGS5, CD247, MPC2, DCAF6, ENSG00000288139, TNFSF4, RABGAP1L, QSOX1, STX6, AL358393.1, RGS16, RGS2, RO60, UCHL5, DENND1B, CAMSAP2, RPL34P6, ENSG00000231547, LINC01353, SNRPE,
TMCC2, AVPR1B, AVPR1B-DT, EIF2D, IL19, FCAMR, C4BPB, CD55, LINC02608, PPP2R5A, PACC1, PYCR2, ENSG00000255835, SDE2, ENSG00000289341, ENSG00000270598, ENSG00000223282, ENSG00000278180, ZNF678, GUK1, CCSAP, URB2, TAF5L, LOC124904546, EGLN1,
DISC1, SIPA1L2, PCNX2, ENSG00000251508, KCNK1, ENSG00000289377, GNG4, RGS7, LOC124904601, AL359764.2, ENSG00000289055, HNRNPU, BX323046.1, RPL32P23, MIR3155A, MIR3155B, ENSG00000289934, ENSG00000238266, ENSG00000285845, LINC02642, CELF2, USP6NL, DHTKD1, FAM107B, ACBD7,
STAM, STAM-DT, APBB1IP, ACBD5, RAB18, MIR7162, ZNF438, AL359546.1, CREM, LINC01264, HNRNPF, MAPK8, MBL2, IPMK, CCDC6, RTKN2, JMJD1C, ENSG00000230526, DDIT4, BMS1P4-AGAP5, GLUD1P3, BMS1P4, ENSG00000290737, CHCHD1, ENSG00000288823,
SFTPA2, SFTPA1, ENSG00000224886, PRXL2A, SH2D4B, IFIT2, FGFBP3, FGFBP3-AS1, BTAF1, HHEX, ENTPD1, CCNJ, AL136181.1, ZDHHC16, EXOSC1, AVPI1, CHUK, ENSG00000227492, ENSG00000288844, POLL, DPCD, KCNIP2, ARL3, SFXN2, CNNM2,
LOC107984265, CALHM1, GPAM, ATRNL1, SHTN1, AC023283.1, NANOS1, LINC03036, CUZD1, MIR202HG, MIR202, TUBGCP2, PRAP1, ENSG00000289568, SIGIRR, ANO9, TALDO1, CEND1, PANO1, PIDD1, TSPAN4, TOLLIP, TOLLIP-DT, KRTAP5-3, CTSD,
TNNT3, TSPAN32, C11orf21, TSSC4, MRGPRE, ARFIP2, TIMM10B, ENSG00000283977, ZNF215, AC087280.2, ENSG00000289518, SBF2, EIF4G2, LOC101928053, ZBED5, ZBED5-AS1, SAAL1, ENSG00000255254, ENSG00000254966, FANCF, AL138812.1, ENSG00000280321, LOC105376650, LINC02716, NR1H3,
ACP2, YPEL4, ENSG00000254749, FAM111A, LOC105369329, RPLP0P2, FADS3, AHNAK, ENSG00000289562, AP001160.3, TMEM179B, RN7SL596P, MARK2, NAA40, MACROD1, FERMT3, DNAJC4, GPR137, SLC22A11, CDC42BPG, ATG2A, VPS51, TM7SF2, AP003068.1, SLC22A20P,
POLA2, ENSG00000285816, AP000944.6, MIR612, ENSG00000279243, AP000769.6, MASCRNA, TALAM1, EHBP1L1, ENSG00000289339, SIPA1, AP5B1, CFL1, CCDC85B, GAL3ST3, CNIH2, AP001107.2, B4GAT1, B4GAT1-DT, MRPL11, ACTN3, MIR6860, RHOD, AP001885.2, POLD4,
RAD9A, CABP4, TCIRG1, ENSG00000289908, MIR6753, AP002807.1, KMT5B, LRP5, MYEOV, DHCR7, DHCR7-DT, NADSYN1, KRTAP5-9, KRTAP5-10, AP000867.5, ENSG00000248903, NUMA1, STARD10, MIR4692, AP002761.2, P2RY6, PLEKHB1, MRPL48, UCP2, AP003717.4,
RNF169, AP001972.4, AP003119.1, TSKU, TSKU-AS1, CAPN5, OMP, AQP11, RAB30, RAB30-DT, CCDC89, CCDC83, ENSG00000279742, PICALM, ENSG00000254699, CTSC, ACAT1, TIMM8B, SDHD, ENSG00000255292, HTR3A, AP000757.2, FXYD2, MPZL3, CENATAC,
ENSG00000255121, HYOU1, USP2-AS1, SC5D, ACAD8, THYN1, NINJ2, WNT5B, CACNA2D4, CRACR2A, ENSG00000289105, TIGAR, FERRY3, RAD51AP1, AKAP3, NDUFA9, ENSG00000255639, CD27-AS1, TAPBPL, ENSG00000269968, USP5, C1RL, CLEC4C, ENSG00000256171, FAM90A1,
ALG1L10P, LINC02449, AICDA, LINC00612, A2M-AS1, ATF7IP, ENSG00000244573, ENSG00000290040, CMAS, LINC02909, IRAG2, KRAS, BMAL2, IPO8, AC012673.1, ENSG00000255760, LINC01779, LRRK2, PRICKLE1, PUS7L, IRAK4, SCAF11, ENSG00000289046, RAPGEF3, AC121338.1,
TMEM106C, ENSG00000279840, FKBP11, ARF3, ENSG00000272822, DDN-AS1, DHH, TUBA1B, ENSG00000258017, NCKAP5L, BCDIN3D-AS1, RACGAP1, TMT1A, ENSG00000289695, SLC11A2, AC068987.2, NR4A1AS, ENSG00000257649, ENSG00000284883, AC055716.3, TNS2, SPRYD3, ITGB7, SLC61A1, SP1,
PCBP2, AC079313.2, PDE1B, RAB5B, MYL6B, COQ10A, STAT2, TAC3, MIR1228, NXPH4, INHBE, ENSG00000287908, OS9, CDK4, MARCHF9, TSFM, USP15, MIR6125, LEMD3, LOC124902953, ENSG00000256917, NUP107, LOC100507250, MDM2, MYRFL,
KRR1, PHLDA1, PHLDA1-AS1, ENSG00000139323, POC1B-GALNT4, BTG1, ENSG00000245904, AC073655.3, AC073655.1, ENSG00000257489, GOLGA2P5, ENSG00000258230, GNPTAB, GLT8D2, ENSG00000289557, C12orf75, SELPLG, MIR4496, ALKBH2, MVK, MMAB, FAM222A-AS1, GIT2, MIR6760, ENSG00000258373,
RPLP0, PXN-AS1, SPPL3, CAMKK2, AC069503.4, PSMD9, ENSG00000256950, LRRC43, AC027290.1, ABCB9, ATP6V0A2, BRI3BP, AC122688.2, GLT1D1, ENSG00000279581, EP400, EP400P1, GJB2, FGF9, ENSG00000289860, ENSG00000276958, ENSG00000122043, HMGB1, ALG5, AKAP11,
ENSG00000233259, EPSTI1, RNU2-6P, RB1, PHF11, ENSG00000176882, ARL11, ENSG00000275559, ENSG00000276089, AL137060.3, INTS6-AS1, DHRS12, ENSG00000231856, CKAP2, CKAP2-DT, KCTD12, RBM26, RBM26-AS1, MIR17HG, TGDS, GPR180, STK24, DOCK9, MIR623, TM9SF2,
ENSG00000203441, LIG4, ENSG00000233644, PCID2, CUL4A, LAMP1, CHAMP1, KLHL33, RN7SL650P, TRAV14DV4, TRAV22, TRAV38-2DV8, TM9SF1, ENSG00000288820, RABGGTA, AL096870.6, AL096870.8, NFATC4, PSMA6, FBXO33, RPL36AL, ENSG00000214900, GNG2, GCH1, MAPK1IP1L,
ENSG00000271484, DAAM1, PPM1A, ENSG00000186369, AL390816.2, AL161756.1, SPTB, FUT8, DCAF5, PAPLN, ENSG00000258376, ENSG00000258425, JDP2, IRF2BPL, TMEM63C, GALC, ENSG00000258990, TDP1, CCDC88C-DT, ENSG00000258446, ATXN3, LYSET, MOAP1, ENSG00000259066, IFI27L1,
AL157871.2, ENSG00000259161, DYNC1H1, ZNF839, ENSG00000246451, ENSG00000270591, C14orf180, NUDT14, ENSG00000257622, ENSG00000279495, TEDC1, IGHD2-21, IGHV4-4, IGHV3-7, IGHV4-28, IGHV4-34, IGHV4-39, ENSG00000229092, IGHV3-52, IGHV4-55, IGHV7-81, OCA2, ENSG00000259720, TRPM1, LINC03034,
KLF13, SLC12A6, ENSG00000175779, ENSG00000137843, ANKRD63, RMDN3, GCHFR, CHAC1, INO80, OIP5-AS1, LTK, AC073657.1, PLA2G4F, TMEM62, CCNDBP1, AC068724.1, LOC124903478, SERF2, SERINC4, SHF, SQOR, RPS13P8, GNB5, ENSG00000259577, ATOSA,
PYGO1, ENSG00000285805, ENSG00000285253, TCF12-DT, AC084781.1, VPS13C, ENSG00000259251, SNX22, TRIP4, CILP, C15orf61, IQCH-AS1, CALML4, ENSG00000271232, AC027088.2, ENSG00000245750, AC100827.4, CCDC33, AC090826.2, ARID3B, CSK, MIR4513, ENSG00000260152, ENSG00000288901, PRMT2IP,
NEIL1, ENSG00000275645, SNUPN, ENSG00000260235, IMP3, ENSG00000259581, ENSG00000290667, SH2D7, IDH3A, CTSH, ZFAND6, ENSG00000286488, RN7SL417P, ENSG00000259570, ENSG00000291212, MIR548AP, MIR9-3HG, MESP2, IDH2, RN7SL736P, FURIN, FES, MCTP2, LUNAR1, ALDH1A3-AS1,
SELENOS, TARS3, MPG, ENSG00000279441, JMJD8, MRPS34, EME2, ECI1, AC106820.6, SRRM2-AS1, CLDN9, MMP25, AC004494.1, AC006111.1, DNASE1, ENSG00000288935, NUDT16L1, DNAAF8, ANKS3, SEPTIN12, SMIM22, ENSG00000285952, ROGDI, ALG1, CIITA,
TNFRSF17, ENSG00000241641, LOC124900383, AC010333.3, MRTFB, ABCC1, ENSG00000279620, VPS35L, IQCK, ACSM3, REXO5, ERI2, CRYM, ABCA15P, ENSG00000280400, USP31, ENSG00000262587, LCMT1P1, KDM8, IL21R-AS1, SBK1, RABEP2, ENSG00000289080, RN7SKP127, ENSG00000238045,
PAGR1, MVP, TBC1D10B, ZNF48, SEPTIN1, FBRS, ORAI3, HSD3B7, ENSG00000280160, VKORC1, ENSG00000255439, PYCARD, PYCARD-AS1, TRIM72, HEATR3, ENSG00000259843, MT1A, MIR138-2, NLRC5, CX3CL1, CCL17, ADGRG1, SETD6, ENSG00000289004, NAE1,
CBFB, ELMO3, AC027682.4, SLC12A4, AC020978.5, WWP2, AARS1, DDX19B, ST3GAL2, MTSS2, ENSG00000279122, ZNF23, ENSG00000247324, IST1, CTRB1, BCAR1, GAN, ENSG00000289067, ENSG00000197943, ADAD2-AS1, KLHL36, AC092723.3, FBXO31, KLHDC4, AC126696.1,
SLC7A5, ENSG00000224888, APRT, GALNS, TRAPPC2L, LINC00304, DPEP1, DBNDD1, DRC4, RPH3AL-AS1, MYO1C, RAP1GAP2, CTNS, SHPK, ENSG00000262304, AC116914.1, ATP2A3, SPNS2, ENSG00000229782, MYBBP1A, CXCL16, ZMYND15, MIR6864, MIR6865, CAMTA2,
AC004771.3, ENSG00000262678, WSCD1, KCTD11, TMEM95, ZBTB4, TNFSF13, AC016876.3, TP53, GUCY2D, ENSG00000279174, PFAS, KRABD2, AC135178.4, RPL26, ENSG00000263809, ENSG00000288750, AC002091.1, MAP2K4, RPL21P122, HS3ST3B1, PMP22, ENSG00000251537, AC005324.5, ZNF286A,
ENSG00000255104, TTC19, ZSWIM7, ENSG00000239203, LINC03227, MPRIP, AC104024.4, RNU6-767P, PLD6, ENSG00000274836, RAI1, MIR33B, ALKBH5, AC087164.1, FLII, AC127537.1, EPN2-AS1, B9D1, AC124066.1, AKAP10, LINC03146, KSR1, TMEM97, ENSG00000227543, PROCA1,
AC010761.6, AC010761.2, TRAF4, AC010761.4, LOC100421028, GIT1, ANKRD13B, SSH2, AC023389.1, RAB11FIP4, C17orf75, MYO1D, RAD51D, SLFN5, AC022916.1, ENSG00000289211, SLFN13, CCL4, ARHGAP23, PSMB3, LASP1, PLXDC1, TCAP, GSDMB, ORMDL3,
PSMD3, RARA-AS1, CCR7, KRTAP1-3, KRTAP1-1, KRTAP4-16, KRTAP4-4, KRTAP4-3, KRTAP4-1, KRTAP9-3, KRTAP16-1, ENSG00000278954, PSMC3IP, AC067852.5, MIR6780A, DUSP3, ASB16, UBTF, AC003102.1, ENSG00000288877, ENSG00000267750, DCAKD, PLCD3, RNA5SP443, ENSG00000291175,
TBKBP1, OSBPL7, CDK5RAP3, ZNF652, ZNF652-AS1, MIR6165, PDK2, H1-9P, ACSF2, TOB1, TOB1-AS1, SPAG9, AKAP1, AKAP1-DT, MSI2, MSI2-AS1, AC015813.4, TSPOAP1, SUPT4H1, CHCT1, BCAS3, STRADA, ERN1, ENSG00000265982, RPL17P41,
WIPI1, FAM20A, ABCA5, ENSG00000227036, DNAI2, RAB37, NAT9, SLC38A12, SLC25A19, LLGL2, SMIM5, ERLN, GALK1, TRIM65, AC087289.2, PRPSAP1, LOC105274304, SNHG20, SEC14L1, SCARNA16, MIR6516, AC111182.2, LINC01987, ENSG00000279886, ENSG00000267737,
SOCS3, SOCS3-DT, PGS1, USP36, TIMP2, C1QTNF1, LOC124904072, EIF4A3, LOC124904076, ENSG00000289913, AC139149.1, PDE6G, PCYT2, ASPSCR1, TEX19, AC132938.2, IL9RP4, USP14, TGIF1, IMPA2, AP005482.2, LDLRAD4, ENSG00000279275, CYP4F35P, ROCK1,
ESCO1, RBBP8, AC090912.1, TRAPPC8, AC009831.1, RNF125, ENSG00000263917, KIAA1328, ATP5F1A, ARK2N, DYM, ELAC1, ENSG00000267699, TCF4, AC012301.2, RELCH, PIGN, ZCCHC2, BCL2, AC022726.2, CYB5A, AC012101.1, ENSG00000266256, LOC100421527, ENSG00000286186,
TPGS1, ENSG00000266933, BSG, PALM, CFD, GRIN3B, SBNO2, MEX3D, AP3D1, AC092068.2, SGTA, THOP1, TLE6, AC005262.2, FZR1, TBXA2R, CACTIN-AS1, DAPK3, PIAS4, AC016586.1, ANKRD24, TMIGD2, AC011498.3, FUT6, VMAC,
ENSG00000267314, ENSG00000284490, SLC25A23, ARHGEF18, STXBP2, AC008763.1, FCER2, TIMM44, AC010336.8, CD320, MARCHF2, HNRNPM, ENSG00000279827, NFILZ, FBXL12, PIN1, PIN1-DT, ICAM1, ENSG00000167807, FDX2, TYK2, SPC24, TMEM205, CCDC159, EPOR,
ELOF1, ACP5, AC010422.2, GNG14, AC018761.4, FARSA-AS1, CALR, MIR24-2, MIR27A, MIR23A, MISP3, DNAJB1, ADGRE3, ZNF333, ADGRE2, TPM4, AC020911.1, AC008764.7, HAUS8, TMEM221, NIBAN3, FCHO1, RPL18A, CCDC124, ENSG00000273654,
IL12RB1, MAST3, PGPEP1, SSBP4, KXD1, KLHL26, CERS1, ENSG00000213999, SUGP1, MAU2, GMIP, ATP13A1, ZNF431, AC005394.1, ANKRD27, RGS9BP, NUDT19, ENSG00000267475, ENSG00000289378, AC008738.1, ENSG00000270849, PDCD2L, LGI4, IGFLR1, NFKBID,
HCST, WDR62, THAP8, LINC00665, ENSG00000288919, PLEKHG2, SUPT5H, DLL3, ZNF546, LTBP4, AC011462.4, DEDD2, CADM4, CEACAM16-AS1, ENSG00000252200, AC005757.1, SIX5, HIF3A, PRKD2, NPAS1, ZC3H4, SACK1E, FUT2, FUT1, BAX,
LIN7B, FLT3LG, CPT1C, FUZ, PTOV1, PTOV1-AS1, TBC1D17, AKT1S1, ATF5, NAPSB, NAPSA, MYBPC2, GARIN5A, EMC10, SHANK1, SIGLEC10, TSEN34, LILRA4, ENSG00000186152, LILRP2, TMEM86B, AC020922.4, ZNF581, ZNF324B, UBE2M,
ENSG00000267858, RPL23AP79, AC144450.1, ENSG00000288786, ENSG00000236790, ID2-AS1, ID2, TAF1B, ENSG00000289033, HPCAL1, PDIA6, SLC66A3, LOC100506405, SDC1, PUM2, LDAH, NCOA1, ENSG00000224220, PREB, IFT172, TRMT61B, PCARE, ENSG00000290100, CDC42EP3, RMDN2,
HNRNPLL, DHX57, MORN2, ENSG00000227028, LOC107985876, LINC01126, AC010883.1, SOCS5, ENSG00000222005, CCDC88A, PPP4R3B, AC007100.1, UGP2, ENSG00000289943, AFTPH, ENSG00000260101, SLC1A4, ARHGAP25, GMCL1, PCBP1-AS1, ANKRD53, TEX261, ENSG00000258881, DYSF, SFXN5,
FBXO41, ALMS1, ENSG00000285068, TET3, MTHFD2, TTC31, CCDC142, GCFC2, AC005034.6, CAPG, GGCX, SFTPB, ENSG00000229498, ST3GAL5, RPIA, IGKC, ENSG00000288960, FAHD2A, STARD7, ENSG00000204685, TMEM127, SEMA4C, FAM178B, ZAP70, TMEM131,
TSGA10, AC079447.1, C2orf15, CNOT11, SLC67A2, TMEM182, TGFBRAP1, MIR4783, SAP130, LINC01856, LINC02631, AC092620.2, ZEB2, EPC2, NMI, ERMN, COBLL1, AC019197.1, SCN9A, METAP1D, DLX2, DLX2-DT, AC104088.3, ENSG00000280414, CIRSR,
SCRN3, CHRNA1, AC074286.1, IFT70B, ITGA4, NUP35, NAB1, AC006460.2, CAVIN2, ENSG00000233766, DNAH7, ENSG00000284084, ORC2, ENSG00000183308, CFLAR-AS1, KLF7, METTL21A, KANSL1L, AC006994.2, PECR, TMEM169, AC009974.2, PRKAG3, WNT10A, MIR375,
CFAP65-AS1, TUBA4A, CHPF, TMEM198, DOCK10, SCYGR10, ENSG00000290097, SP140L, AC013726.1, LRRFIP1, UBE2F, HES6, PASK, PPP1R7, ENSG00000289556, AL034548.1, SOX12, SNPH, FKBP1A, ENSG00000274322, MIR6869, AL117335.1, DDRGK1, CDC25B, AP5S1,
MIR103A2, MIR103B2, BTBD3-AS1, TASP1, ZNF133, SEC23B, RPL17P1, RN7SL690P, ENSG00000278041, LINC03125, PYGB, ABHD12, GINS1, MIR3193, AL034550.1, LOC101929698, AL133343.1, MAPRE1, CBFA2T2, E2F1, RALY-AS1, ENSG00000230155, AL035420.3, ENSG00000232406, AL118522.1,
PABPC1L, ENSG00000283142, LOC101929863, SLC35H1, LOC124904917, ELMO2, ENSG00000224565, RNU6-563P, AL354813.1, LINC00494, ARFGEF2, RNF114, KRT18P4, ENSG00000231265, PEDS1, PEDS1-UBE2V1, AL161937.1, CEBPB-AS1, ENSG00000231703, ZNF217, PMEPA1, LSM14B, AL357033.3, OGFR, LOC105372725,
TNFRSF6B, ENSG00000273154, AL121845.4, LIME1, ENSG00000223488, AP000477.2, ENSG00000213885, AP001341.1, AP001596.1, MAP3K7CL, ENSG00000156273, ENSG00000234107, GART, SON, ENSG00000237945, ENSG00000159216, RNU6-696P, ENSG00000205622, ENSG00000235888, ZNF295-AS1, AP001046.1, LINC01679, AGPAT3, LINC00165, ENSG00000288842,
LSS, MCM3AP-AS1, ADA2, BCL2L13, LINC01634, AC004471.2, HIRA, MRPL40, UFD1-AS1, C22orf39, SNORA77B, PRODHLP, ENSG00000290950, AC007731.3, TMEM191A, CCDC116, IGLVI-63, ENSG00000253126, ASH2LP3, IGLV7-46, IGLV5-45, IGLV7-43, ENSG00000230821, ZNF280B, ENSG00000253546
